spondylocostal dysostosis 5
Homo sapiens, GenCC gene-disease validity submissions

Identifier: MONDO:0007389

Genes (1):
- TBX6 (T-box transcription factor 6): moderate (semidominant, Ambry Genetics); limited (unknown, Labcorp Genetics (formerly Invitae)) PMID:21331042 PMID:23335591; strong (autosomal recessive, PanelApp Australia) PMID:8954725 PMID:20503311
